defense response to Gram-positive bacterium (GO:0050830)
Caenorhabditis elegans, WormEnrichr library GO Biological Process GeneRIF

Set type: genes linked to the term through PubMed papers that mention both

Genes (14):
- bar-1 (Beta-catenin/armadillo-related protein 1)
- daf-16 (Forkhead box protein O)
- daf-2 (Insulin-like receptor subunit beta;Protein kinase domain-containing protein;receptor protein-tyrosine kinase)
- egl-5 (Homeobox protein egl-5)
- egl-9 (Hypoxia-inducible factor prolyl hydroxylase)
- fshr-1 (G-protein coupled receptors family 1 profile domain-containing protein)
- hif-1 (Hypoxia-inducible factor 1;PAS domain-containing protein)
- hlh-30 (Helix-loop-helix protein 30)
- hsf-1 (Heat shock transcription factor hsf-1)
- ins-1 (Insulin-like peptide INSL5)
- npr-1 (Neuropeptide receptor npr-1)
- skn-1 (BZIP domain-containing protein;Protein skinhead-1)
- wwp-1 (E3 ubiquitin-protein ligase wwp-1)
- zip-2 (Transcription factor zip-2)
